Chromosome 1 monosomy 1q4
Homo sapiens, Enrichr library Rare Diseases AutoRIF ARCHS4 Predictions

Set type: genes associated with a disease
Resource: https://amp.pharm.mssm.edu/geneshot/

Genes (200):
ABHD16B, AC025263.3, ACSL3, ADM2, ADNP, AFDN, AKR7A2P1, ASPM, ATAD2, BEND3, BMP8B, BPIFB2, BRCA1, C16orf89, CBX5, CCDC183, CCNB1IP1, CDK2, CEP72, CH17-39B16.5, CHD7, CKAP2L, CKAP5, COL27A1, COL9A3,
CPLANE1, CPSF1P1, CSE1L, CSNK2A1, CTD-2182N23.1, CTNNAL1, CTPS1, DHFR, DHX9, DIPK2A, DNAH14, DPY19L1, DPYSL2, ECT2, EDEM1, EEF2K, ELAVL1, ERCC6L2, EXO1, FAM149A, FAM199X, FAM20B, FANCD2, FANCI, FAT3,
FBXO5, FLRT3, FOXE1, FOXM1, FREM1, FXR1, GOLGA2P7, GPC3, GS1-124K5.12, GTSE1, GUSBP1, GUSBP4, GUSBP6, GUSBP8, HACD3, HERC2, HJURP, HLTF, HMGB2, HNRNPA1, HNRNPR, HROB, HSPD1, IFT81, IGDCC3,
IGF2BP1, INPP5J, IPO5, IYD, KCNJ16, KCNJ18, KIF11, KIF15, KIF20A, KIF23, KLHL23, KMT2D, KNTC1, KRT18P34, KRT18P52, LRP6, LRRC37A14P, LRRC37BP1, MAD2L1, MCM10, MCM8, MELK, MIB1, MID1, MKI67,
MRE11, NAV2, NCAPD2, NCAPG, NCAPG2, NCAPH, NFIA, NHSL1, NONO, NOS1, NOTUM, NSD2, NUF2, NUP107, NUP155, NUSAP1, OR13I1P, PAICS, PAX8, PBK, PEG3, PIAS1, PLEKHA5, PLK4, POLA1,
POLR1A, PPP1R13B, PPP1R14C, PPP2R3B, PRC1, PRKDC, PRR16, RAD21, RAD51AP1, RASL10B, RFC5, RP11-341D18.5, RP11-619A10.1, RP11-687F6.4, RP11-98J23.2, RRM2, SACS, SCAP, SDK2, SF3B3, SH3GL3, SKIC3, SKP2, SLC12A8, SLC26A4,
SLC26A7, SLC52A1, SLC5A5, SLIT2, SMAD5, SMARCA1, SMC2, SMC3, SMC4, SNAP47, SNX8, SOX5, SPRED2, SRPK1, SRRM1P3, SUMF1, SUPT16H, TBC1D13, TEAD1, TENM4, TICRR, TLCD2, TMEM237, TMEM97, TMEM98,
TMPO, TOP2A, TOPBP1, TPO, TPX2, TRAV38-1, TRIM69, TSHR, TTLL12, TUBA1B, TUBB, UBE2T, UCK2, UTP20, WDR76, XPO5, XRN2, ZCCHC4, ZFAND3, ZNF124, ZNF462, ZNF536, ZNF704, ZNF81, ZNRF3
